Organism: Homo sapiens
Source: DisGeNET, all sources
Class: Disease or Syndrome

Score 0.3 or more (10):
- BCHE (butyrylcholinesterase)
- BDNF (brain derived neurotrophic factor)
- CYP2D6 (cytochrome P450 family 2 subfamily D member 6 (gene/pseudogene))
- HBEGF (heparin binding EGF like growth factor)
- FGF2 (fibroblast growth factor 2)
- NGF (nerve growth factor)
- NTF3 (neurotrophin 3)
- OXT (oxytocin/neurophysin I prepropeptide)
- POMC (proopiomelanocortin)
- NES (nestin)

Disease: Cryptogenic Tonic-Clonic Epilepsy
UMLS: C0751117
